Organism: Homo sapiens
Source: miEAA, miRTarBase mature

microRNAs (19):
- hsa-miR-548ae-3p
- hsa-miR-548j-3p
- hsa-miR-6792-5p
- hsa-miR-3529-3p
- hsa-miR-548a-3p
- hsa-miR-4503
- hsa-miR-2053
- hsa-miR-548am-3p
- hsa-miR-548az-3p
- hsa-miR-548aj-3p
- hsa-miR-548ah-3p
- hsa-miR-8068
- hsa-let-7a-5p
- hsa-miR-548x-3p
- hsa-miR-548f-3p
- hsa-miR-548ar-3p
- hsa-miR-3065-5p
- hsa-miR-548aq-3p
- hsa-miR-548e-3p

microRNA set: TTC26
